# ISOFLURANE

Organism: Homo sapiens
Source: Enrichr library DGIdb Drug Targets 2024
Set type: protein targets of a drug or compound
Resource: https://dgidb.org/

Genes (25):
GABRB1 GABRA4 GRIA1 GABRG2 GABRB2 KCNK10 GABRA3 GABRD GABRA2 GABRB3 GABRA6 ATP2C1 KCNA1 GABRA1 GABRG1 GABRQ GABRE GABRP KCNK3 GLRB KCNK18 GABRG3 KCNK9 KCNK2 GLRA1
